Organism: Homo sapiens
Source: miEAA, NPInter mature

microRNAs (30):
hsa-miR-139-3p, hsa-miR-212-5p, hsa-miR-221-3p, hsa-miR-223-3p, hsa-miR-224-5p, hsa-miR-26b-3p, hsa-miR-27b-3p, hsa-miR-28-3p, hsa-miR-300, hsa-miR-3168, hsa-miR-3184-3p, hsa-miR-320b, hsa-miR-320c, hsa-miR-320d, hsa-miR-330-3p, hsa-miR-370-3p, hsa-miR-374a-3p, hsa-miR-374b-3p, hsa-miR-378a-5p, hsa-miR-381-3p, hsa-miR-409-5p, hsa-miR-423-5p, hsa-miR-4263, hsa-miR-4277, hsa-miR-4429,
hsa-miR-4458, hsa-miR-490-3p, hsa-miR-548o-3p, hsa-miR-576-3p, hsa-miR-6893-3p

microRNA set: DHX15
